Organism: Rattus norvegicus
Source: Gene Ontology annotations
Aspect: biological process
Evidence codes: ISO sequence orthology

Genes annotated directly (2):
- Mkln1 (muskelin 1): involved in, ISO
- Rab4a (RAB4A, member RAS oncogene family): involved in, ISO

GO term: neurotransmitter receptor transport postsynaptic membrane to endosome
Vesicle-mediated transport of a neurotransmitter receptor complex from the postsynaptic membrane to the postsynaptic early endosome.
Identifier: GO:0098968
Parent terms: is a vesicle-mediated transport; is a receptor localization to synapse
